Sylvisorex granti: curated Gene Ontology annotations
Source: UniProt-GOA
Evidence codes: ISS sequence or structural similarity

NADH dehydrogenase (ubiquinone) activity (molecular function, GO:0008137)
- MT-ND2 (NADH-ubiquinone oxidoreductase chain 2): enables, ISS

mitochondrial inner membrane (cellular component, GO:0005743)
- MT-ND2: located in, ISS

mitochondrial electron transport, NADH to ubiquinone (biological process, GO:0006120)
- MT-ND2: involved in, ISS

mitochondrial respiratory chain complex I assembly (biological process, GO:0032981)
- MT-ND2: involved in, ISS
